node of Ranvier
Rattus norvegicus, Gene Ontology annotations

An axon part that is a gap in the myelin where voltage-gated sodium channels cluster and saltatory conduction is executed.

Identifier: GO:0033268
Parent terms: is a cellular anatomical structure; part of main axon
Aspect: cellular component
Evidence codes: IDA direct assay; IEA electronic annotation; ISO sequence orthology; ISS sequence or structural similarity

Genes annotated directly (16):
- Scn8a (sodium voltage-gated channel alpha subunit 8): located in, IDA PMID:16652168; IEA; ISO
- Bin1 (bridging integrator 1): located in, IDA PMID:9182667
- Scn2a (sodium voltage-gated channel alpha subunit 2): located in, IDA PMID:16652168
- Kcnq3 (potassium voltage-gated channel subfamily Q member 3): is active in, ISO | located in, ISO
- Kcnk4 (potassium two pore domain channel subfamily K member 4): located in, IDA PMID:31630908
- Kcnk2 (potassium two pore domain channel subfamily K member 2): located in, IDA PMID:31630908
- Scn2b (sodium voltage-gated channel beta subunit 2): is active in, IDA PMID:22992729
- Nrcam (neuronal cell adhesion molecule): located in, IDA PMID:17709431; IEA
- Ank3 (ankyrin 3): located in, IDA PMID:17548513; IDA PMID:17709431; IDA (part of sensory neuron of dorsal root ganglion) PMID:28426968; ISO
- Nfasc (neurofascin): colocalizes with, IDA PMID:11470829 | located in, IDA PMID:17709431; IEA; ISO
- Myoc (myocilin): located in, ISS; ISO
- Bcan (brevican): located in, IDA PMID:17709431
- Kcnq2 (potassium voltage-gated channel subfamily Q member 2): is active in, ISO | located in, ISO
- Scn1b (sodium voltage-gated channel beta subunit 1): colocalizes with, IDA PMID:11470829 | located in, ISO
- Dag1 (dystroglycan 1): located in, IEA; ISO
- Sptbn4 (spectrin, beta, non-erythrocytic 4): is active in, IEA; ISO | located in, IDA (part of peripheral nervous system) PMID:11086001; IDA PMID:17709431

Genes annotated directly: located in, ISO (7):
- Cdh1 (cadherin 1)
- Cntn2 (contactin 2)
- Dlg1 (discs large MAGUK scaffold protein 1)
- Hapln2 (hyaluronan and proteoglycan link protein 2)
- Scn1a (sodium voltage-gated channel alpha subunit 1)
- Scn9a (sodium voltage-gated channel alpha subunit 9)
- Spock1 (sparc/osteonectin, cwcv and kazal like domains proteoglycan 1)
